Transcription factor: E2F2 (E2F transcription factor 2)
Species: Homo sapiens
Database: ChEA3 tissue library, heart
Content: genes co-expressed with the factor in samples of this tissue

Co-expressed genes (300):
DTL, EZH2, KIF23, KIF4A, CDCA3, FANCI, KIF20A, CDC7, BRIP1, GTSE1, KIF18A, KIF15, WDR76, NCAPG, C4orf46, MCM10, GINS1, SLFN13, ARHGAP11A, FBXO5, CDC6, SCML2, NUF2, BUB1B, RACGAP1,
TOP2A, ARHGAP19, RAD51AP1, FANCA, POLE, PLK4, FANCD2, ESPL1, CIT, RFC3, GINS2, DDIAS, CPAP, CHEK1, MCM6, CENPE, NCAPH, RBM12, EXO1, POLD3, SKA1, MCM8, CDC25C, MSH2, UBE2T,
CKAP2L, ZNF93, CCNA2, TTK, CKAP5, CCNB2, NUP155, ESCO2, RBL1, ASPM, DLGAP5, SFPQ, MASTL, KIF14, CDCA7, RFC5, H2AZ1, KDM6A, STIL, FOXM1, SPDL1, KIF24, RRM2, TMPO, TMSB15A,
SPAG5, CENPF, TOPBP1, CTTNBP2, PRC1, ZNF681, CBX5, TTI1, SMC1A, MSH6, LMNB1, ZNF660, CIP2A, SUV39H2, POLA1, CDC25A, KIF20B, MKI67, REST, PAQR8, SMC3, IQGAP3, BUB1, POLA2, TET1,
FAM111B, ZNF85, DNA2, ZNF43, HELLS, DEPDC1B, ARID2, CSE1L, BORA, STOX1, USP51, RFWD3, CENPM, HJURP, MND1, CCDC77, XRCC5, ECT2, PTTG1, RPL6, ZGRF1, FIRRM, NEMP1, DNMT3A, LRIG3,
CDC45, AURKA, MIS18BP1, ANLN, KDM1A, FRAS1, TYMS, TRIM36, IPO9, ZNF714, CGNL1, FUBP1, QSER1, DDX11, PBX1, CTCF, HMGB2, CPSF6, SPC24, RIBC2, NUP50, SIN3A, PRIM1, NXPH2, ANAPC1,
SOX11, TIMELESS, ZIK1, RAD54L2, RBBP8, RTKN2, SMC4, CCDC138, DZIP1L, TIAM2, SGPL1, FARP1, MPHOSPH9, MCM2, MID1, MEX3C, HNRNPR, H1-3, ZNF207, SENP1, NDC1, ZBTB34, HASPIN, SACK1D, BAZ1B,
DCLRE1B, PRR11, CTNND1, E2F8, CCDC34, MEX3A, CCDC14, LGR4, SRSF7, SRSF2, CDK1, CLN6, CPSF3, ZNF124, KNSTRN, SMARCAD1, CENPU, ZNF334, NCAPG2, CCNJ, UHRF1, GSTCD, ATP6V0A2, ZC4H2, NUP205,
SALL1, CENPI, ZNF92, CENPK, ADAM22, FAT3, ZWINT, RMI2, XRCC2, CHAF1B, NUP153, SPIN4, LYPD6, ACVR2B, CDK6, ZNF730, FAM234B, RP11-175P13.3, SKA3, NASP, SP1, ZNF134, HUNK, KIAA1958, TIAM1,
ZSCAN12, HIC2, NUP160, STRBP, CEP72, NEO1, NUP188, SRSF3, PCNA, MEIS1, TIA1, GMPS, MTF2, RP11-255H23.2, BRD8, DTYMK, CSNK2A2, WDHD1, DSN1, CASP2, DDX18, POU2F1, ZNF280B, N4BP2, BNIP3P17,
NONO, CNOT1, GEN1, TDP1, CNTRL, ZBTB39, HMMR, PRKDC, KLHL23, LIN54, NFYA, FGD6, TET3, BCL9, PROM1, POLR2D, NUP210, TRIP13, CHD8, DEPDC1, TTLL4, PASK, KIT, ARHGAP42, ZBED4,
MACROH2A2, RPL5, CFAP221, CSRP2, CCDC150, PRR14L, ZNF107, AGPAT4, H3C12, BRCA2, ZNF678, SMARCC1, SINHCAF, ZNF608, SETD2, ADNP, SETDB1, AADAT, FREM1, DBF4, ZNF254, DBF4B, KLF1, RNFT2, ZSCAN25
